Organism: Homo sapiens
Source: Enrichr library lncHUB lncRNA Co-Expression
Set type: genes whose expression correlates most with the named gene across public RNA-seq samples
Resource: https://amp.pharm.mssm.edu/lnchub/

Genes (100):
- ADAM33 (ADAM metallopeptidase domain 33)
- ADAMTS5 (ADAM metallopeptidase with thrombospondin type 1 motif 5)
- ADGRA2 (adhesion G protein-coupled receptor A2)
- AIP (AHR interacting HSP90 co-chaperone)
- ASMT (acetylserotonin O-methyltransferase)
- BATF (basic leucine zipper ATF-like transcription factor)
- BCAS4 (breast carcinoma amplified sequence 4)
- BCL6B (BCL6B transcription repressor)
- BLK (BLK proto-oncogene, Src family tyrosine kinase)
- BORCS8-MEF2B (BORCS8-MEF2B readthrough)
- BRF2 (BRF2 general transcription factor IIIB subunit)
- CALHM2 (calcium homeostasis modulator family member 2)
- CCM2 (CCM2 scaffold protein)
- CD19 (CD19 molecule)
- CD248 (CD248 molecule)
- CD72 (CD72 molecule)
- CD79A (CD79a molecule)
- CD79B (CD79b molecule)
- CD83 (CD83 molecule)
- CDC26 (cell division cycle 26)
- CLECL1 (C-type lectin like 1)
- COL6A1 (collagen type VI alpha 1 chain)
- COL6A2 (collagen type VI alpha 2 chain)
- COMMD1 (copper metabolism domain containing 1)
- CORO1A (coronin 1A)
- DNAJC5B (DnaJ heat shock protein family (Hsp40) member C5 beta)
- DTNBP1 (dystrobrevin binding protein 1)
- DTX1 (deltex E3 ubiquitin ligase 1)
- EBF1 (EBF transcription factor 1)
- EBI3 (Epstein-Barr virus induced 3)
- EHD1 (EH domain containing 1)
- EMILIN2 (elastin microfibril interfacer 2)
- EMP3 (epithelial membrane protein 3 (MAM blood group))
- FADS3 (fatty acid desaturase 3)
- FAM209B (family with sequence similarity 209 member B)
- FCRL2 (Fc receptor like 2)
- FCRL3 (Fc receptor like 3)
- FOLR2 (folate receptor beta)
- GNGT2 (G protein subunit gamma transducin 2)
- GRAP (GRB2 related adaptor protein)
- HCLS1 (hematopoietic cell-specific Lyn substrate 1)
- HCST (hematopoietic cell signal transducer)
- HIC1 (HIC ZBTB transcriptional repressor 1)
- HLA-DOB (major histocompatibility complex, class II, DO beta)
- HMHB1 (histocompatibility minor HB-1)
- HSPA12B (heat shock protein family A (Hsp70) member 12B)
- ICAM2 (intercellular adhesion molecule 2)
- IL21R (interleukin 21 receptor)
- IL4 (interleukin 4)
- JDP2 (Jun dimerization protein 2)
- LGALS1 (galectin 1)
- LIMD2 (LIM domain containing 2)
- LOXL1 (lysyl oxidase like 1)
- LRRC32 (leucine rich repeat containing 32)
- LSP1 (lymphocyte specific protein 1)
- MAP4K1 (mitogen-activated protein kinase kinase kinase kinase 1)
- MEF2B (myocyte enhancer factor 2B)
- METRNL (meteorin like, glial cell differentiation regulator)
- MFNG (MFNG O-fucosylpeptide 3-beta-N-acetylglucosaminyltransferase)
- MMP13 (matrix metallopeptidase 13)
- NCF1 (neutrophil cytosolic factor 1)
- NCF4 (neutrophil cytosolic factor 4)
- NECAP2 (NECAP endocytosis associated 2)
- NFKBIE (NFKB inhibitor epsilon)
- NLRP11 (NLR family pyrin domain containing 11)
- PCDH12 (protocadherin 12)
- PCOLCE (procollagen C-endopeptidase enhancer)
- PDGFRB (platelet derived growth factor receptor beta)
- PLEKHO1 (pleckstrin homology domain containing O1)
- POLD4 (DNA polymerase delta 4, accessory subunit)
- POU2F2 (POU class 2 homeobox 2)
- PPP1R18 (protein phosphatase 1 regulatory subunit 18)
- PTGIR (prostaglandin I2 receptor)
- PTPRCAP (protein tyrosine phosphatase receptor type C associated protein)
- PTTG2 (pituitary tumor-transforming 2)
- RAB3IL1 (RAB3A interacting protein like 1)
- RCN3 (reticulocalbin 3)
- RFTN1 (raftlin, lipid raft linker 1)
- RHOG (ras homolog family member G)
- S1PR2 (sphingosine-1-phosphate receptor 2)
- SCARA5 (scavenger receptor class A member 5)
- SERPINH1 (serpin family H member 1)
- SGCZ (sarcoglycan zeta)
- SH2B2 (SH2B adaptor protein 2)
- SHISAL2A (shisa like 2A)
- SIPA1 (signal-induced proliferation-associated 1)
- SPATC1 (spermatogenesis and centriole associated 1)
- SPMIP7 (sperm microtubule inner protein 7)
- TBXA2R (thromboxane A2 receptor)
- TICAM2 (TIR domain containing adaptor molecule 2)
- TIPE2 (TNF alpha induced protein 8 like 2)
- TMEM119 (transmembrane protein 119)
- TNFRSF13C (TNF receptor superfamily member 13C)
- TNFRSF17 (TNF receptor superfamily member 17)
- TNXB (tenascin XB)
- TRIM42 (tripartite motif containing 42)
- VASN (vasorin)
- VPREB3 (V-set pre-B cell surrogate light chain 3)
- WAS (WASP actin nucleation promoting factor)
- ZC2HC1B (zinc finger C2HC-type containing 1B)

Gene list: LINC02757
